protein binding (part 16 of 61)
Homo sapiens, Gene Ontology annotations

Binding to a protein.

Identifier: GO:0005515
Synonyms: protein amino acid binding
Parent terms: is a binding
Child terms with annotated genes: SNARE binding (98); opsonin binding (21); complement binding (25); farnesylated protein binding (1); G-protein alpha-subunit binding (31); fibronectin binding (29); p53 binding (71); opsin binding (5); dystroglycan binding (12); signaling receptor binding (1356); calmodulin binding (123); lamin binding (17); profilin binding (12); beta-catenin binding (105); cytoskeletal protein binding (962); transcription factor binding (592); Wnt-protein binding (31); growth factor binding (128); enzyme binding (2112); protein domain specific binding (603); cytokine binding (142); clathrin binding (47); cyclin binding (32); hemoglobin binding (9); GTP-dependent protein binding (24); beta-2-microglobulin binding (11); kininogen binding (2); heat shock protein binding (133); translation initiation factor binding (33); G-protein beta-subunit binding (24); G-protein gamma-subunit binding (2); haptoglobin binding (2); ubiquitin-like protein binding (112); copper-dependent protein binding (2); GTPase activating protein binding (12); apolipoprotein binding (18); very-low-density lipoprotein particle binding (5); inhibin binding (4); nodal binding (6); co-receptor binding (13); histone binding (172); identical protein binding (2226); X11-like protein binding (1); ATP-dependent protein binding (7); SMC family protein binding (1); laminin binding (25); proteoglycan binding (40); angiostatin binding (4); phosphatidylinositol 3-kinase binding (27); insulin binding (5); insulin receptor substrate binding (13); transmembrane transporter binding (148); S100 protein binding (14); alpha-catenin binding (11); gamma-catenin binding (12); dynein light chain binding (9); dynein heavy chain binding (14); dynein intermediate chain binding (37); TRAIL binding (5); SMAD binding (79)
Aspect: molecular function
Further genes annotated only to more specific terms: 1014
Evidence codes: IDA direct assay; IMP mutant phenotype; IPI physical interaction; ISS sequence or structural similarity; TAS traceable author statement

Genes annotated directly, continued:
- RUFY1 (RUN and FYVE domain containing 1): enables, IPI with PIAS2 PMID:21988832; IPI with UTP25 PMID:25416956; IPI with RAB39B PMID:25416956; IPI with RAB3IP PMID:25416956; 8 more
- CSGALNACT1: enables, IPI with SPAG4 PMID:32296183
- SETD6: enables, IPI with UniProtKB:Q04207 PMID:21131967
- KPNA6: enables, IPI with KPNB1 PMID:10523667; IPI with TAF9 PMID:16713569; IPI with UniProtKB:P03466 PMID:20064372; IPI with UniProtKB:Q05322 PMID:22810585; 34 more
- GINM1 (glycosylated integral membrane protein 1): enables, IPI with FATE1 PMID:32296183
- DBI: enables, IPI with DDIT4L PMID:32296183; IPI with PFDN2 PMID:32296183
- CPAP: enables, IPI with EPB41 PMID:11003675; IPI with YWHAG PMID:16516142; IPI with GFI1B PMID:16713569; IPI with CIC PMID:16713569; 13 more
- AZI2: enables, IPI with TBK1 PMID:14743216; IPI with TBK1 PMID:21903422; IPI with UniProtKB:P17362 PMID:21931555; IPI with TBK1 PMID:21931555; 3 more
- ZNF10: enables, IPI with TRIM28 PMID:17512541; IPI with TRIM28 PMID:23665872; IPI with CARD10 PMID:32296183; IPI with TRIM28 PMID:35271311; 1 more
- TRUB1 (TruB pseudouridine synthase family member 1): enables, IPI with CAPG PMID:33961781
- CPNE3 (copine 3): enables, IPI with SHC1 PMID:20010870; IPI with RACK1 PMID:20010870; IPI with TINF2 PMID:21044950
- CBY2: enables, IPI with CEP44 PMID:16189514; IPI with MLH1 PMID:21516116; IPI with UniProtKB:B2R6J3 PMID:25416956; IPI with FRS3 PMID:25416956; 164 more
- OAT: enables, IPI with APP PMID:32814053
- BYSL: enables, IPI with TRIM37 PMID:16189514; IPI with COIL PMID:16713569; IPI with ERBB4 PMID:17360433; IPI with TRIP6 PMID:21516116; 191 more
- SCGB2A2 (secretoglobin family 2A member 2): enables, IPI with VASP PMID:25416956
- CARM1 (coactivator associated arginine methyltransferase 1): enables, IPI with NCOA3 PMID:16938873; IPI with CEBPB PMID:20111005; IPI with UniProtKB:Q05826 PMID:20111005; IPI with UniProtKB:A0A1U8QN96 PMID:21911467; 11 more
- SELENOS: enables, IPI with UniProtKB:Q01853 (occurs in endoplasmic reticulum) PMID:15215856; IPI with DERL1 PMID:15215856; IPI with APOA5 PMID:32296183; IPI with UniProtKB:P0DTD1-PRO_0000449625 PMID:32353859; 2 more
- NPDC1: enables, IPI with MDFI PMID:16189514; IPI with PILRA PMID:22396535; IPI with KRTAP5-9 PMID:25416956; IPI with KRTAP10-5 PMID:25416956; 30 more
- NR2C2: enables, IPI with NR2C2AP PMID:12486131; IPI with NR2C2AP (occurs in nuclear membrane) PMID:12486131; IPI with JAZF1 (occurs in nucleus) PMID:15302918; IPI with NRIP1 PMID:16887930; 3 more
- BTG1: enables, IPI with HOXB9 PMID:10617598; IPI with CNOT8 PMID:11136725; IPI with CNOT7 PMID:11136725; IPI with CNOT8 PMID:16189514; 13 more
- SYBU: enables, IPI with STX1A PMID:15459722; IPI with ATXN1 PMID:16713569; IPI with DTNBP1 PMID:17043677; IPI with ARPC3 PMID:32296183; 4 more
- ECSCR: enables, IPI with PSMA7 PMID:19416853; IPI with PTEN PMID:21593423
- LILRA4: enables, IPI with BST2 PMID:19564354; IPI with BST2 PMID:35922511
- DNAJC10: enables, IPI with FOXRED2 PMID:19706418; IPI with TMEM67 PMID:19815549; IPI with MAGEA11 PMID:25416956
- SLC41A1: enables, IPI with ELOVL7 PMID:32296183; IPI with FFAR3 PMID:32296183; IPI with SCAMP2 PMID:32296183; IPI with GPR42 PMID:32296183; 27 more
- STIMATE (STIM activating enhancer): enables, IPI with STIM1 PMID:26322679
- BBS5: enables, IPI with CCDC28B PMID:16327777; IPI with BBS9 PMID:17574030; IPI with DISC1 PMID:18762586; IPI with BBS9 PMID:20080638; 10 more
- HEXB: enables, IPI with HEXA PMID:16698036; IPI with HEXA PMID:28514442; IPI with HOXA1 PMID:32296183; IPI with MIMS2 PMID:32296183; 26 more
- NKAIN4 (sodium/potassium transporting ATPase interacting 4): enables, IPI with MAL PMID:32296183
- MIS12: enables, IPI with PMF1 PMID:15371340; IPI with DSN1 PMID:15371340; IPI with ZWINT PMID:15502821; IPI with CBX5 PMID:15502821; 24 more
- NUP37: enables, IPI with SEC13 PMID:15146057; IPI with NUP107 PMID:15146057; IPI with NUP43 PMID:15146057; IPI with NUP133 PMID:15146057; 8 more
- PAK4: enables, IPI with YWHAZ (occurs in cytoplasm) PMID:15161933; IPI with SFN PMID:15778465; IPI with CDC42 PMID:20936779; IPI with TERF1 PMID:21044950; 25 more
- CEP41: enables, IPI with TTLL6 PMID:22246503; IPI with UniProtKB:G5E9A7 PMID:32814053; IPI with SPRED1 PMID:32814053
- CRTAP: enables, IPI with P3H1 (occurs in nucleus) PMID:30021884; IPI with P3H1 (occurs in nucleus) PMID:33961781; IPI with P3H1 PMID:39245686
- THBS1: enables, IPI with HRG PMID:11134179; IPI with IGFBP5 PMID:15700281; IPI with TGFB1 PMID:15864306; IPI with FN1 PMID:18042364; 12 more
- C10orf95: enables, IPI with NUS1 PMID:21572394
- UGT1A9: enables, IPI with UGT1A1 PMID:20610558; IPI with UGT1A8 PMID:20610558; IPI with UGT1A1 PMID:27857056
- SIVA1: enables, IPI with BCL2L1 PMID:12011449; IPI with BCL2L1 (occurs in mitochondrion) PMID:12011449; IPI with BCL2 PMID:14739602; IPI with BCL2L1 PMID:14739602; 15 more
- TSPAN4: enables, IPI with NOTCH2NLA PMID:25416956; IPI with NOTCH2NLA PMID:31515488; IPI with FCHO1 PMID:32296183; IPI with UniProtKB:A2BDE7 PMID:32296183; 35 more
- UFSP2: enables, IPI with TRIP4 PMID:25219498; IPI with LMO1 PMID:32296183; IPI with APOBEC1 PMID:32296183
- ENTR1: enables, IPI with PTPN13 PMID:23108400; IPI with GIT1 PMID:23108400; IPI with VPS35 PMID:25278552; IPI with SDCBP PMID:25416956; 7 more
- PCDHA2 (protocadherin alpha 2): enables, IPI with HCN1 PMID:37207277; IPI with CACNA1C PMID:37207277
- SLC25A10: enables, IPI with MDFI PMID:19060904; IPI with MDFI PMID:19447967; IPI with MDFI PMID:21516116; IPI with KRTAP5-9 PMID:25416956; 9 more
- WFDC5: enables, IPI with SGTA PMID:32296183; IPI with COL8A1 PMID:32296183; IPI with ASPH PMID:32296183; IPI with KLHL38 PMID:32296183; 2 more
- VASN: enables, IPI with RNF31 PMID:25416956; IPI with CIB4 PMID:32296183; IPI with CYSRT1 PMID:32296183; IPI with RGS20 PMID:32296183; 49 more
- TECPR2: enables, IPI with GABARAP PMID:20562859; IPI with GABARAPL2 PMID:20562859; IPI with MAP1LC3C PMID:20562859; IPI with GABARAPL1 PMID:20562859; 21 more
- NPHP4: enables, IPI with NPHP1 PMID:12244321; IPI with NPHP1 PMID:15661758; IPI with PTK2B PMID:15661758; IPI with RPGRIP1 (occurs in cytoplasm) PMID:16339905; 22 more
- TBC1D8B: enables, IPI with RAB11B PMID:30661770
- YIPF4: enables, IPI with YIPF3 PMID:16189514; IPI with FATE1 PMID:25416956; IPI with RNF185 PMID:25416956; IPI with YIPF3 PMID:25416956; 33 more
- CGA: enables, IPI with FSHB PMID:11222739; IPI with FSHB PMID:15662415; IPI with FSHB PMID:22802634; IPI with UniProtKB:P0DN86 PMID:31467278; 1 more
- MYBPC1: enables, IPI with DYSF PMID:23414517; IPI with MYBPC2 PMID:23414517
- AGXT (alanine--glyoxylate aminotransferase): enables, IPI with PEX5 PMID:15911627; IPI with PEX5 PMID:22529745; IPI with FAM168B PMID:32296183; IPI with CYSRT1 PMID:32296183; 32 more
- TSPAN15: enables, IPI with ADAM10 (occurs in cell surface) PMID:23091066; IPI with SYNE4 PMID:25416956; IPI with ADAM10 (occurs in cell surface) PMID:26686862; IPI with ADAM10 PMID:31792032; 5 more
- KCNB2: enables, IPI with VAPB PMID:33124732; IPI with VAPA PMID:33124732
- TAGAP: enables, IPI with HSF2BP PMID:32296183; IPI with SNTA1 PMID:33961781; IPI with SNTB1 PMID:33961781; IPI with MPDZ PMID:36115835; 19 more
- UBE2A: enables, IPI with UBR4 PMID:19549727; IPI with RAD18 PMID:19549727; IPI with WAC PMID:21329877; IPI with RAD18 PMID:24981860; 24 more
- IL3: enables, IPI with CSF2RB PMID:18692472; IPI with IL3RA PMID:29374162; IPI with CSF2RB PMID:29374162
- TRIAP1: enables, IPI with APAF1 PMID:15735003; IPI with PRELID1 PMID:23931759; IPI with PRELID3A PMID:26071602; IPI with PRELID3B PMID:27499296; 4 more
- GMIP: enables, IPI with GEM PMID:12093360; IPI with ARHGAP45 PMID:32296183
- PDXP: enables, IPI with UniProtKB:P29066 PMID:17500066
- OR10AG1: enables, IPI with EBAG9 PMID:32296183; IPI with FFAR2 PMID:32296183; IPI with MUC1 PMID:32296183; IPI with AQP2 PMID:32296183; 1 more
- YIPF1: enables, IPI with YIPF6 PMID:25416956; IPI with YIPF6 PMID:28286305; IPI with YIPF6 PMID:28514442; IPI with CLDN5 PMID:32296183; 32 more
- PTS: enables, IPI with FXR2 PMID:19060904; IPI with NTAQ1 PMID:19060904; IPI with SDCBP PMID:25416956; IPI with COIL PMID:25416956; 7 more
- SUV39H2: enables, IPI with NCK1 PMID:17474147; IPI with PHF19 PMID:23455924; IPI with KCTD17 PMID:23455924; IPI with APPL2 PMID:23455924; 11 more
- BCOR: enables, IPI with USP7 PMID:16713569; IPI with SKP1 PMID:16943429; IPI with RING1 PMID:16943429; IPI with KDM2B PMID:16943429; 20 more
- CRYBA4: enables, IPI with CRYBB1 PMID:17662718; IPI with CEP76 PMID:25416956; IPI with MIF4GD PMID:25910212; IPI with STX11 PMID:25910212; 11 more
- MUC1: enables, IPI with ABL1 PMID:16888623; IPI with EGFR PMID:21258405; IPI with MUC1 PMID:21798038; IPI with MET PMID:22962849; 101 more
- NDUFS3: enables, IPI with NDUFS2 PMID:15250827; IPI with NDUFAF3 PMID:19463981; IPI with NDUFS2 PMID:19688755; IPI with PARK7 PMID:19822128; 16 more
- SERPINB1: enables, IPI with PRTN3 PMID:30692621; IPI with CASP1 PMID:30692621; IPI with CASP4 PMID:30692621; IPI with CASP5 PMID:30692621
- PRR34: enables, IPI with CYSRT1 PMID:32296183; IPI with BAG3 PMID:32296183; IPI with HNRNPF PMID:32296183; IPI with PRR20D PMID:32296183; 9 more
- SPARC: enables, IPI with UniProtKB:Q2TV77 PMID:18808384; IPI with COL3A1 PMID:19011090; IPI with MYOC PMID:20926826; IPI with THBS1 PMID:3402455
- MYPOP: enables, IPI with CIB4 PMID:32296183; IPI with CYSRT1 PMID:32296183; IPI with NCK2 PMID:32296183; IPI with SYNCRIP PMID:32296183; 35 more
- PLD3: enables, IPI with NFKB1 PMID:20195357; IPI with APP PMID:24336208; IPI with OPRM1 PMID:32296183; IPI with CNIH3 PMID:32296183; 1 more
- KIF4A: enables, IPI with PRC1 PMID:16431929; IPI with PHF14 (occurs in condensed chromosome; occurs in nucleus) PMID:28160558; IPI with PHF14 PMID:28160558
- CD1C: enables, IPI with JPH3 PMID:32814053; IPI with ATXN10 PMID:32814053
- EPOR: enables, IPI with SOCS2 PMID:11781573; IPI with UniProtKB:Q62225 PMID:11781573; IPI with ATXN2L PMID:11784712; IPI with PTPN1 PMID:14527337; 9 more
- ACTMAP: enables, IPI with KRTAP23-1 PMID:32296183; IPI with CYSRT1 PMID:32296183; IPI with TCAP PMID:32296183; IPI with FRS3 PMID:32296183; 62 more
- ERCC1: enables, IPI with XPA PMID:11058119; IPI with TERF2 PMID:14690602; IPI with MSH2 PMID:14706347; IPI with UBL7 PMID:16189514; 33 more
- PPIB: enables, IPI with FHOD1 PMID:15095401; IPI with UniProtKB:Q9WMX2-PRO_0000037552 (occurs in host cell perinuclear region of cytoplasm) PMID:15989969; IPI with UniProtKB:Q9WMB5 PMID:20147391; IPI with DYM PMID:21280149; 29 more
- BEGAIN (brain enriched guanylate kinase associated): enables, IPI with RBL1 PMID:16189514; IPI with ZNF417 PMID:16189514; IPI with ENKD1 PMID:16189514; IPI with ZNF774 PMID:25416956; 31 more
- DAZAP1: enables, IPI with DAZ2 PMID:10857750; IPI with DAZ4 PMID:10857750; IPI with DAZL PMID:10857750; IPI with DAZ1 PMID:10857750; 2 more
- BATF3: enables, IPI with JUN PMID:20102225; IPI with ATF2 PMID:20102225; IPI with JUNB PMID:20102225; IPI with JUND PMID:20102225; 43 more
- C5AR1: enables, IPI with RAMP1 (occurs in plasma membrane) PMID:39083597; IPI with RAMP2 (occurs in plasma membrane) PMID:39083597; IPI with RAMP3 (occurs in plasma membrane) PMID:39083597
- ARID2: enables, IPI with SMARCA4 PMID:15985610; IPI with SMARCB1 PMID:15985610; IPI with PBRM1 PMID:15985610; IPI with SMARCE1 PMID:15985610; 10 more
- SPIB: enables, IPI with HTT PMID:32814053
- DMD: enables, IPI with SNTG1 PMID:10747910; IPI with SNTG2 PMID:10747910; IPI with DTNA PMID:10767429; IPI with KRT19 PMID:16000376; 38 more
- PCLO: enables, IPI with CTBP1 PMID:35016035; IPI with PTEN PMID:36115835; IPI with CTBP1 PMID:36115835; IPI with RPS6KA1 PMID:36115835
- USP25: enables, IPI with SUMO3 PMID:18538659; IPI with SYK PMID:21516116; IPI with TNKS2 PMID:22153077; IPI with MAGEB4 PMID:25416956; 28 more
- SSBP2: enables, IPI with LDB1 PMID:16189514; IPI with LDB1 PMID:33961781; IPI with LDB1 PMID:40205054
- GUCA2A: enables, IPI with NEMP1 PMID:32296183; IPI with FFAR2 PMID:32296183; IPI with SGTA PMID:32296183; IPI with SLC34A2 PMID:32296183; 9 more
- LRRC19: enables, IPI with UniProtKB:Q72C43 PMID:38172943
- BAG4: enables, IPI with HSPA1L PMID:25036637; IPI with HSPA2 PMID:25036637; IPI with HSF2 PMID:25036637; IPI with UniProtKB:Q53FC7 PMID:25036637; 96 more
- TCTA: enables, IPI with BMP10 PMID:32296183; IPI with SLC35A1 PMID:32296183; IPI with YIPF6 PMID:32296183; IPI with CMTM7 PMID:32296183
- TFPT: enables, IPI with EAF2 PMID:17395368; IPI with UCHL5 (occurs in nucleus) PMID:18922472; IPI with UCHL5 (occurs in nucleus) PMID:19615732; IPI with TPM3 PMID:25416956; 37 more
- ORC5: enables, IPI with ORC4 (occurs in nucleus) PMID:15232106; IPI with ORC1 PMID:15232106; IPI with ORC2 (occurs in nucleus) PMID:15232106; IPI with ORC3 (occurs in nucleus) PMID:15232106; 10 more
- PARD6G: enables, IPI with PRKCI PMID:11260256; IPI with CDC42 PMID:11260256; IPI with RAC1 PMID:11260256; IPI with PRKCI PMID:14676191; 13 more
- ENY2: enables, IPI with CETN3, MCM3AP, CETN2, PCID2 PMID:23591820; IPI with ATXN7L3 PMID:24981860; IPI with ATXN7L3 PMID:27601583; IPI with ATXN7L3B PMID:27601583; 6 more
- SFPQ: enables, IPI with PTBP1 PMID:10653975; IPI with UniProtKB:P04625 PMID:11259580; IPI with UniProtKB:P28700 PMID:11259580; IPI with SIN3A PMID:11259580; 27 more
- GAGE2B: enables, IPI with GNMT PMID:32296183; IPI with GMCL1 PMID:32296183
- ALOX15B: enables, IPI with RARA PMID:32296183; IPI with TRIM21 PMID:32296183; IPI with UniProtKB:P78358 PMID:32296183; IPI with VMA22 PMID:32296183; 2 more
- CLU: enables, IPI with BAX PMID:16113678; IPI with DISC1 PMID:17043677; IPI with PDIA3 PMID:17170699; IPI with EPPIN PMID:17567961; 17 more
- TFF2: enables, IPI with FCRL4 PMID:21982860; IPI with UniProtKB:A0A6Q8PF08 PMID:32814053; IPI with DDX3X PMID:32814053; IPI with TUBB PMID:32814053; 8 more
- HSPA8: enables, IPI with CITED1 PMID:10722728; IPI with DNAJB6 PMID:10954706; IPI with PACRG PMID:14532270; IPI with AIP PMID:14557246; 124 more
- GIPC2: enables, IPI with SP100 PMID:25416956; IPI with ZBTB26 PMID:25416956; IPI with APPL1 PMID:28514442; IPI with SP100 PMID:31515488; 13 more
- YRDC: enables, IPI with DNALI1 PMID:32814053; IPI with KLF11 PMID:32814053; IPI with BAG6 PMID:32814053; IPI with NUP58 PMID:32814053
- CA5B (carbonic anhydrase 5B): enables, IPI with DBT PMID:28514442; IPI with DBT PMID:33961781
- TSPAN10: enables, IPI with HSD17B13 PMID:28514442; IPI with HSD17B13 PMID:33961781
- SYNE3: enables, IPI with SUN1 PMID:18396275; IPI with SUN2 PMID:18396275; IPI with TOR1A PMID:18827015; IPI with UniProtKB:Q6ZWR6 PMID:22518138; 2 more
- CDC42EP4: enables, IPI with FAM9B PMID:25416956; IPI with FAM9B PMID:31515488; IPI with HTT PMID:32814053
- HAPSTR1: enables, IPI with FAM9B PMID:24722188; IPI with FAM9B PMID:25416956; IPI with FAM9B PMID:31515488; IPI with INTS12 PMID:32296183; 1 more
- GPR141: enables, IPI with UniProtKB:A0A6Q8PF08 PMID:32814053; IPI with UniProtKB:G5E9A7 PMID:32814053; IPI with PRKN PMID:32814053; IPI with KIF1B PMID:32814053; 9 more
- MT1DP: enables, IPI with MEOX2 PMID:25416956; IPI with KRTAP10-5 PMID:25416956; IPI with KRTAP10-9 PMID:25416956
- LYRM7: enables, IPI with UQCRFS1 PMID:23168492; IPI with HSCB (occurs in intracellular organelle; occurs in mitochondrial matrix; occurs in mitochondrion) PMID:24606901; IPI with UQCRFS1 (occurs in mitochondrial matrix; occurs in mitochondrion) PMID:27499296; IPI with UQCRFS1 (occurs in mitochondrial matrix; occurs in mitochondrion) PMID:28380382; 4 more
- PTGER1: enables, IPI with RAMP1 (occurs in plasma membrane) PMID:39083597; IPI with RAMP2 (occurs in plasma membrane) PMID:39083597
- ITPR2: enables, IPI with UniProtKB:Q3U132 PMID:28598420
- BZW1: enables, IPI with DYNC1H1 PMID:32814053; IPI with KLK6 PMID:32814053
- ZNF280A (zinc finger protein 280A): enables, IPI with PDE4C PMID:32296183; IPI with EIF1AD PMID:32296183; IPI with CABP5 PMID:32296183; IPI with ENOPH1 PMID:32296183
- RD3: enables, IPI with GUCY2D PMID:21078983; IPI with EHMT2 PMID:25416956; IPI with EIF2B1 PMID:25416956; IPI with GUK1 PMID:29515371; 5 more
- CTSF: enables, IPI with CST7 PMID:15752368
- HECTD4: enables, IPI with YWHAZ PMID:15161933; IPI with YWHAZ PMID:28514442
- VAMP5: enables, IPI with SNAP23 PMID:25416956; IPI with STX16 PMID:25416956; IPI with SNAP29 PMID:25416956; IPI with STX4 PMID:25416956; 78 more
- RAB35: enables, IPI with EVI5 PMID:17562788; IPI with MICALL1 PMID:21951725; IPI with MICAL1 PMID:28230050; IPI with OCRL PMID:30905672; 6 more
- CCDC74A: enables, IPI with ZNF655 PMID:32296183; IPI with CEP19 PMID:32296183
- ALDH1L2: enables, IPI with ALDH1L1 PMID:28514442; IPI with HTT PMID:32814053; IPI with ALDH1L1 PMID:33961781
- KLF5: enables, IPI with UBC PMID:17320083; IPI with DNALI1 PMID:32814053; IPI with KLF11 PMID:32814053; IPI with DNAJB6 PMID:32814053; 7 more
- TAGLN3: enables, IPI with TAGLN2 PMID:28514442; IPI with TAGLN2 PMID:33961781
- TMEM242: enables, IPI with RNF5 PMID:25416956; IPI with GGT7 PMID:25416956; IPI with GPR42 PMID:32296183; IPI with NDUFA3 PMID:32296183; 34 more
- SLC51B: enables, IPI with LAT PMID:32296183; IPI with ASPH PMID:32296183; IPI with ETNK1 PMID:32296183; IPI with CYB5R1 PMID:32296183; 2 more
- FBLN5: enables, IPI with SOD3 PMID:15528465; IPI with ELN PMID:15790312; IPI with FBN1 PMID:15790312; IPI with ELN PMID:17035250; 19 more
- RETN: enables, IPI with GPR25 PMID:32296183
- CDC14B: enables, IPI with SIRT2 PMID:12697818; IPI with PRKAB2 PMID:32296183; IPI with PSMB1 PMID:32296183; IPI with MFAP1 PMID:32296183; 2 more
- LCE3E: enables, IPI with SPRY2 PMID:25416956; IPI with RGS20 PMID:25416956; IPI with KRTAP5-9 PMID:25416956; IPI with HOXA1 PMID:25416956; 57 more
- PTPRZ1: enables, IPI with PTN PMID:10706604; IPI with PTN, CTNNB1 PMID:10706604; IPI with CTNNB1 PMID:10706604; IPI with ALK PMID:17681947; 22 more
- TIAM2: enables, IPI with PTEN PMID:36115835
- DYNC2I1: enables, IPI with NUDC PMID:25036637; IPI with DYNLT2B PMID:26044572; IPI with DYNC2I2 PMID:27173435; IPI with NUDC PMID:27173435; 3 more
- RBBP5 (RB binding protein 5, histone lysine methyltransferase complex subunit): enables, IPI with ASH2L (occurs in nucleus) PMID:12482968; IPI with MEN1 PMID:14992727; IPI with KMT2A (occurs in nucleus) PMID:15199122; IPI with WDR5 (occurs in nucleus) PMID:15960975; 53 more
- PAK1: enables, IPI with NCK2 PMID:10026169; IPI with NCK1 PMID:10026169; IPI with LIMK1 (occurs in ruffle membrane) PMID:10559936; IPI with RAC1 (occurs in cytoplasm) PMID:11030651; 112 more
- DAO: enables, IPI with DAOA PMID:12364586; IPI with DAOA PMID:20521334; IPI with DAOA PMID:21679769; IPI with PRKAB2 PMID:21988832; 6 more
- CDK7: enables, IPI with MNAT1 PMID:10801852; IPI with HINT1 PMID:10958787; IPI with CDK2 PMID:15530371; IPI with SUPT5H PMID:16327805; 11 more
- ZNF286A: enables, IPI with KRTAP10-5 PMID:25416956; IPI with KRT40 PMID:25416956; IPI with SRRM4 PMID:32296183; IPI with HOXB5 PMID:32296183; 12 more
- PIN4: enables, IPI with MAGEA11 PMID:25416956; IPI with FAM9B PMID:25416956; IPI with PNMA1 PMID:25416956; IPI with FATE1 PMID:25416956; 6 more
- USP6NL: enables, IPI with RAB30 PMID:16086013; IPI with RAB43 PMID:16086013
- HDAC5: enables, IPI with HDAC3 PMID:10869435; IPI with YWHAB PMID:10869435; IPI with YWHAE PMID:10869435; IPI with YWHAZ PMID:15161933; 21 more
- GFRA1: enables, IPI with SORL1 PMID:23333276
- SCUBE2: enables, IPI with SCUBE1 PMID:12270931
- DCAF6: enables, IPI with CUL4A, CUL4B, DDB1 PMID:16949367; IPI with DDB1 PMID:19966799; IPI with GTF2IRD1 PMID:26275350; IPI with MDFI PMID:32296183; 2 more
- PIM1: enables, IPI with BMX PMID:16186805; IPI with BMX (occurs in membrane) PMID:16186805; IPI with RPS19 PMID:16266891; IPI with ABCG2 (occurs in plasma membrane) PMID:18056989; 12 more
- APLF: enables, IPI with XRCC1 (occurs in nucleus) PMID:17353262; IPI with XRCC4 PMID:17353262; IPI with PARP1 PMID:17396150; IPI with XRCC5 PMID:17396150; 29 more
- ATP6AP1: enables, IPI with ATP6AP2 PMID:29127204; IPI with UniProtKB:P0DTD1-PRO_0000449624 PMID:32353859; IPI with HTT PMID:32814053; IPI with UniProtKB:P0DTD1-PRO_0000449624 PMID:33060197; 3 more
- ERO1B: enables, IPI with PDIA3 PMID:20802462
- NES: enables, IPI with VIM (occurs in nucleus) PMID:26496610; IPI with VIM (occurs in nucleus) PMID:28514442; IPI with VIM (occurs in nucleus) PMID:30021884; IPI with VIM (occurs in nucleus) PMID:33961781; 1 more
- LBH: enables, IPI with CRYAB PMID:20587334
- HDAC8: enables, IPI with SMG5 PMID:16809764; IPI with MSH2 PMID:26221039
- TMED9: enables, IPI with PTPN2 (occurs in endoplasmic reticulum) PMID:16595549; IPI with AQP9 PMID:32296183; IPI with ITM2A PMID:32296183; IPI with PLPPR2 PMID:32296183; 2 more
- PRKAB2: enables, IPI with PRKAA1 PMID:16306228; IPI with PRKAG1 PMID:20562859; IPI with PRKAA2 PMID:20562859; IPI with PRKAA1 PMID:20562859; 250 more
- LYST (lysosomal trafficking regulator): enables, IPI with HGS PMID:11984006; IPI with EFS PMID:11984006; IPI with UniProtKB:P0DP23 PMID:11984006; IPI with UniProtKB:P0DP24 PMID:11984006; 16 more
- FBXW5: enables, IPI with SKP1 PMID:15070733; IPI with TSC2 PMID:18381890; IPI with TSC1 PMID:18381890; IPI with SKP1 PMID:19159283; 36 more
- PEX39 (peroxisomal biogenesis factor 39): enables, IPI with CCNDBP1 PMID:25416956; IPI with HNRNPK PMID:25416956; IPI with KRT40 PMID:25416956; IPI with TEX11 PMID:25416956; 5 more
- TXNRD2: enables, IPI with TADA3 PMID:20413580
- TRIM49C: enables, IPI with LIMS4 PMID:32296183; IPI with CKS1B PMID:32296183; IPI with MINDY3 PMID:32296183
- SPNS1: enables, IPI with BCL2L1 (occurs in mitochondrion) PMID:12815463
- DRG2: enables, IPI with RWDD1 PMID:16189514; IPI with RWDD1 PMID:25416956; IPI with RWDD1 PMID:28514442; IPI with JMJD7 PMID:29915238; 9 more
- USHBP1: enables, IPI with NDC80 PMID:16189514; IPI with HGS PMID:16189514; IPI with BET1 PMID:16189514; IPI with EXOC8 PMID:16189514; 246 more
- KLK4: enables, IPI with TYRO3 PMID:25416956; IPI with SPINK2 PMID:31391482
- FBXL8: enables, IPI with SKP1 PMID:19159283; IPI with SKP1 PMID:25416956; IPI with SKP1 PMID:26496610; IPI with SKP1 PMID:27705803; 5 more
- FAXDC2: enables, IPI with NEMP1 PMID:32296183; IPI with MGST3 PMID:32296183; IPI with PGRMC2 PMID:32296183; IPI with TMPRSS2 PMID:32296183; 26 more
- SEC16B (SEC16 homolog B, endoplasmic reticulum export factor): enables, IPI with SEC13 PMID:16189514; IPI with TFG PMID:21478858; IPI with SEC16A PMID:22355596; IPI with SEC13 PMID:25416956; 2 more
- KRT33B: enables, IPI with KDM1A PMID:23455924; IPI with KRT4 PMID:25416956; IPI with AQP1 PMID:25416956; IPI with KRT79 PMID:25416956; 81 more
- AHI1: enables, IPI with NPHP1 PMID:18633336; IPI with DNM2 PMID:22623184; IPI with NPHP1 PMID:23532844; IPI with HAP1 PMID:23532844; 1 more
- CEBPB: enables, IPI with UniProtKB:P03120 PMID:12692227; IPI with UniProtKB:P03122 PMID:12692227; IPI with UniProtKB:P06422 PMID:12692227; IPI with UniProtKB:P06790 PMID:12692227; 19 more
- TRPM6: enables, IPI with TRPM7 PMID:16636202; IPI with UniProtKB:P68040 PMID:18258429
- TIGD5: enables, IPI with UniProtKB:Q1RN33 PMID:25416956; IPI with DNM2 PMID:32814053
- ZNF763: enables, IPI with GADD45G PMID:32296183; IPI with SUFU PMID:32296183
- S1PR3: enables, IPI with ITGB4 PMID:24851274; IPI with GYPB PMID:32296183; IPI with COMT PMID:32296183
- CCL23 (C-C motif chemokine ligand 23): enables, IPI with IDE PMID:28514442; IPI with IDE PMID:33961781
- IRF2BPL: enables, IPI with CTNNB1 PMID:29374064
- ZDHHC17: enables, IPI with HTT PMID:15603740; IPI with SNAP25 (occurs in perinuclear region of cytoplasm) PMID:15603740; IPI with HTT PMID:23275563; IPI with SNAP23 PMID:24705354; 52 more
- PRR13 (proline rich 13): enables, IPI with KLHL12 PMID:16189514; IPI with SDCBP2 PMID:16189514; IPI with LNX1 PMID:21516116; IPI with SDCBP PMID:25416956; 52 more
- TP53: enables, IPI with MDM2 (occurs in nucleus) PMID:10196247; IPI with CREBBP PMID:10196247; IPI with UniProtKB:P03070 PMID:10226625; IPI with TOPORS PMID:10415337; 540 more
- ME1: enables, IPI with PC (occurs in cytoplasm) PMID:34547241
- CFAP184: enables, IPI with TPM1 PMID:32296183; IPI with TFIP11 PMID:32296183; IPI with TFIP11 PMID:33961781; IPI with TFIP11 PMID:40205054
- VNN2: enables, IPI with PRKCA PMID:32814053; IPI with YWHAG PMID:32814053; IPI with SETDB1 PMID:32814053; IPI with LMO3 PMID:32814053; 1 more
- CBR3: enables, IPI with SDCBP PMID:25910212; IPI with CBR1 PMID:26496610; IPI with CBR1 PMID:28514442; IPI with SDCBP PMID:31515488; 3 more
- LSMEM2: enables, IPI with LSMEM1 PMID:25416956; IPI with GIMAP5 PMID:25416956; IPI with TMEM218 PMID:32296183; IPI with STX7 PMID:32296183; 19 more
- RHPN1-AS1: enables, IPI with KRT38 PMID:25416956
- FABP5: enables, IPI with S100A7 PMID:12839573
- DGAT2L6: enables, IPI with TUFM PMID:32296183; IPI with PGRMC2 PMID:32296183; IPI with SNX4 PMID:32296183; IPI with FARS2 PMID:32296183; 39 more
- PXMP4: enables, IPI with PEX19 PMID:14709540
- CRMP1: enables, IPI with VIM PMID:15383276; IPI with HTT PMID:15383276; IPI with AXIN1 PMID:16169070; IPI with VIM PMID:21900206; 13 more
- CASS4: enables, IPI with MICAL1 PMID:28514442; IPI with CDC42EP2 PMID:31413325; IPI with ZYX PMID:31413325; IPI with MICAL1 PMID:31413325; 6 more
- FGF17: enables, IPI with UBQLN2 PMID:32296183
- SACK1D: enables, IPI with DYNC1I1 PMID:21900206; IPI with HMMR PMID:22965910; IPI with DYNLL1 PMID:22965910; IPI with CSNK1A1 (occurs in nucleus; occurs in cytoplasm) PMID:23455922; 9 more
- AFG1L: enables, IPI with BANP PMID:25416956; IPI with COX4I1 PMID:26759378; IPI with COX5A PMID:26759378; IPI with YME1L1 PMID:26759378; 2 more
- ANAPC10: enables, IPI with ANAPC10 PMID:34595750
- ANKS1B (ankyrin repeat and sterile alpha motif domain containing 1B): enables, IPI with COIL PMID:15862129; IPI with NCK2 PMID:32296183; IPI with HSF2BP PMID:32296183; IPI with RHOA PMID:32296183; 2 more
- DTNA (dystrobrevin alpha): enables, IPI with DMD PMID:10767429; IPI with UTRN PMID:10767429; IPI with SYNM PMID:11353857; IPI with MLC1 (occurs in glioblast) PMID:19931615; 5 more
- HES7: enables, IPI with QARS1 PMID:32296183; IPI with TCEA2 PMID:32296183; IPI with TCEANC PMID:32296183; IPI with PIH1D2 PMID:32296183; 1 more
- GSTO2: enables, IPI with TFAP2A PMID:25416956; IPI with UniProtKB:Q9H6H2 PMID:25416956; IPI with TFAP2A PMID:25910212; IPI with TFAP2A PMID:31515488; 9 more
- SF3B6: enables, IPI with SF3B1 PMID:16432215; IPI with SF3A2 PMID:17332742; IPI with SF3B1 PMID:21062891; IPI with SF3B1 PMID:22365833; 3 more
- GBF1: enables, IPI with ARF4 PMID:17956946; IPI with ARF1 PMID:17956946; IPI with UniProtKB:P53620 PMID:19039328; IPI with UniProtKB:P03300-PRO_0000424692 PMID:23572552; 3 more
- CD3E: enables, IPI with ZAP70 PMID:11855827; IPI with NCK2 PMID:17617578; IPI with NCK1 PMID:17617578; IPI with EPS8L1 PMID:17617578; 14 more
- B3GNT8: enables, IPI with B3GNT2 PMID:18826941; IPI with B3GNT2 PMID:33961781
- BTNL2: enables, IPI with OPTN PMID:32814053
- ESRP1: enables, IPI with ATXN1 PMID:25416956; IPI with ATXN1 PMID:32296183; IPI with PRR20D PMID:32296183; IPI with ARID5A PMID:32296183; 41 more
- TMEM222: enables, IPI with BSCL2 PMID:32296183; IPI with CLDN5 PMID:32296183; IPI with PEX12 PMID:32296183; IPI with PTGES PMID:32296183; 30 more
- EDC4: enables, IPI with DCP2 PMID:15231747; IPI with DCP2 PMID:16364915; IPI with DCP1A PMID:16364915; IPI with DCP1A PMID:19966221; 22 more
- TMEM203: enables, IPI with ATP2A2, STIM1, ITPR3 PMID:25996873; IPI with FFAR2 PMID:32296183; IPI with ATP6AP2 PMID:32296183; IPI with LY6G6C PMID:32296183; 33 more
- YEATS4: enables, IPI with UniProtKB:O75304 PMID:10913114; IPI with TACC1 PMID:11903063; IPI with TACC1 (occurs in nucleus) PMID:11903063; IPI with TPM1 PMID:32296183; 2 more
- SNRNP70: enables, IPI with TIA1 (occurs in nucleus) PMID:12486009; IPI with NUDT21 PMID:14561889; IPI with CPSF6 PMID:14561889; IPI with CEP63 PMID:17043677; 28 more
- SHISAL1: enables, IPI with CATSPERH PMID:32296183; IPI with GPR25 PMID:32296183; IPI with ZFPL1 PMID:32296183; IPI with GYPC PMID:32296183; 24 more
- TM7SF2: enables, IPI with CYSRT1 PMID:32296183; IPI with LCE2C PMID:32296183
- PIGS: enables, IPI with PIGK PMID:11483512; IPI with PIGT PMID:11483512; IPI with PIGT PMID:12802054; IPI with KRTAP10-8 PMID:25416956; 12 more
- PVRIG: enables, IPI with NECTIN2 PMID:26755705; IPI with OLFM4 PMID:32296183
- BUB3: enables, IPI with BUB1 PMID:10198256; IPI with APC PMID:11283619; IPI with UXT PMID:12762840; IPI with BUB1 PMID:15525512; 26 more
- EPCAM: enables, IPI with CLDN7 PMID:16054130; IPI with CDH1 PMID:32814053; IPI with CALR PMID:32814053; IPI with DLST PMID:32814053; 2 more
- NOTCH1: enables, IPI with RBPJ (occurs in nucleus) PMID:10713164; IPI with SNW1 PMID:10713164; IPI with NCOR2 PMID:10713164; IPI with DLL1 PMID:11006133; 44 more
- DOCK7: enables, IPI with LRCH4 PMID:24255178; IPI with LRCH3 (occurs in filamentous actin) PMID:24255178; IPI with LRCH1 PMID:24255178; IPI with NOD2 PMID:27812135; 11 more
- PCMTD1: enables, IPI with PRKN PMID:32814053
- ADGRG7: enables, IPI with UniProtKB:A8KA83 PMID:25416956; IPI with LDLRAD1 PMID:25416956; IPI with LDLRAD1 PMID:31515488; IPI with LDLRAD1 PMID:32296183; 2 more
- KIF6: enables, IPI with APPBP2 PMID:16189514; IPI with APPBP2 PMID:19060904
- MAGEA2 (MAGE family member A2): enables, IPI with HDAC3 PMID:16847267; IPI with TP53 PMID:16847267; IPI with TP53 PMID:20864041; IPI with UBE2H PMID:20864041; 29 more
- CALY: enables, IPI with CLTA (occurs in dendrite; occurs in neuron spine; occurs in neuronal cell body) PMID:16595675
- ARC (activity regulated cytoskeleton associated protein): enables, IPI with TBX18 PMID:32296183; IPI with S100P PMID:32296183; IPI with CSRP2 PMID:32296183; IPI with SH2D4A PMID:32296183
- SNTG2: enables, IPI with DMD PMID:10747910; IPI with DTNB PMID:25416956; IPI with DTNB PMID:32296183; IPI with PALS1 PMID:32296183; 9 more
- PLXNA4: enables, IPI with HTT PMID:32814053; IPI with CRYZL1 PMID:33961781; IPI with APP PMID:35922511; IPI with APLP2 PMID:35922511; 1 more
- SHROOM3: enables, IPI with GRID2IP PMID:36115835; IPI with MPDZ PMID:36115835; IPI with DLG4 PMID:36115835; IPI with APBA1 PMID:36115835; 21 more
- C19orf73: enables, IPI with TFCP2 PMID:25416956; IPI with KRT31 PMID:25416956; IPI with KRT40 PMID:25416956
- STOM: enables, IPI with STOML1 (occurs in perinuclear region of cytoplasm) PMID:19696025; IPI with SLC4A1 PMID:23219802; IPI with UniProtKB:Q9WMX2-PRO_0000037552 PMID:25262680; IPI with DVL3 PMID:25416956; 74 more
- DUSP23 (dual specificity phosphatase 23): enables, IPI with EXOSC8 PMID:25416956; IPI with NIF3L1 PMID:25416956; IPI with EXOSC8 PMID:25910212; IPI with TCF4 PMID:32296183; 8 more
- KRTAP11-1: enables, IPI with CYSRT1 PMID:32296183; IPI with CSKMT PMID:32296183; IPI with VGLL3 PMID:32296183; IPI with VWC2L PMID:32296183; 97 more
